Organism: Macaca mulatta
Source: Gene Ontology annotations
Aspect: molecular function
Evidence codes: IEA electronic annotation

Genes annotated directly (3):
- KCNK10: enables, IEA
- KCNK2: enables, IEA
- KCNK4: enables, IEA

GO term: mechanosensitive potassium channel activity
Enables the transmembrane transfer of a potassium ion by a channel that opens in response to a mechanical stress.
Identifier: GO:0098782
Synonyms: mechanically-gated potassium channel activity
Parent terms: is a potassium channel activity; is a mechanosensitive monoatomic cation channel activity
